Gene set: Orbital area, lateral part, layer 2/3
Species: Mus musculus (genes given as human orthologs)
Database: Harmonizome dataset Allen Brain Atlas Adult Mouse Brain Tissue Gene Expression Profiles
Set type: tissue
Association: gene-tissue associations by differential expression of gene across tissues
Measurement: gene expression by in situ hybridization

High expression (591):
TRPV2, SRA1, ZBTB18, SLC5A8, SEL1L, UBE2E1, TRIM6, CCL1, TRAF4, FLJ22184, HMCN1, UBQLN4, RAD52, TDRD5, MEIOB, KRT1, DUSP23, LLPH, NOXA1, ZNF770, SLC35F2, AKAP7, TFEC, KRTAP15-1, DSC1,
TAS2R31, TRIM23, GDF5, CALCRL, GFRA2, GOLGA4, EVC2, TAS2R10, CHIT1, TNNC1, TERB1, FANCD2, VMP1, SLC29A2, KRT71, TMED9, TATDN3, LRRC30, USP42, ECD, FTMT, CATSPERZ, RNF126, CDH10, SH2D4A,
TMPRSS15, PDSS2, ATP6V1D, TMEM202, IL1RN, RBPMS, OR10S1, ARFGEF1, BICDL2, SCUBE1, ATP23, TECRL, HACD2, LIN7B, CDYL2, EXOC3L4, CFAP90, SUSD5, CCNYL1, PATE2, IL5RA, CYP2C9, RECQL4, CCDC175, CDKN3,
OR7C1, GPR3, DPM1, RAP1GDS1, ADGRL1, EFCC1, OR10A2, MYH3, RPL7L1, CTBS, VGLL2, TMEM40, CLEC10A, GBP3, GRM3, LAS1L, CASK, ARL16, TBC1D32, OR8D4, ACVR1B, PTF1A, AKAP6, CWH43, DPEP2,
CYFIP2, DMXL2, NDUFAF8, SETDB2, ADAM33, TMEM52, PCLO, C8G, SCAMP5, INAVA, ABCB4, PON3, SDHAF3, BNIP3, TEN1, FBXO48, USP12, CLEC7A, CXCR3, KAT2A, NEIL2, SPPL2C, RTN3, WDR4, ADCY2,
NPHP1, ARMCX3, CGGBP1, SMIM7, NANOS1, PRKAR1B, ADAM15, AP3M2, CYTIP, AFAP1L1, CCDC73, UBE2U, INTS15, CIB1, EHBP1, ANKRD1, CYBA, CXXC5, ACRV1, NEUROG2, MYO1G, ATR, OXR1, MELK, GATA1,
ZNF648, LRIT1, KCNV1, CHN1, TMEM14A, POF1B, SHISA4, TUBB2A, OXSM, CDKN2A, HNF4G, FMO2, SLC39A10, RAPGEF6, LRP1, STX11, ZNF416, CIAO2A, GAPDH, OR56A3, MYO5A, NLGN1, VCPIP1, ZNF668, ACP3,
PPP3R1, ARPP19, OR4D6, MTR, ROCK2, LIPT1, ZBTB39, C1orf185, DEUP1, ZNF595, ZNF646, EGR4, PPME1, CHMP6, HIVEP1, UBE2E2, TRPM1, PPP1R35, FHOD3, TBC1D23, HACE1, RSPH14, SCYL3, KRT77, TMEM107,
REC114, CWC27, BOLL, E4F1, CYP27B1, TNPO2, TGM6, PIK3R5, VWDE, EVI5, H3C15, ARL14, UXS1, PURB, SGTB, ERICH1, RAB44, ACTL7B, DDX6, CSN3, HTR5A, KRT36, ROBO2, GPR156, BRSK2,
PHF21B, TRIP13, TMEM181, PEMT, KCNK2, IL4I1, DMBX1, GHDC, FPGS, DOLPP1, DCLRE1B, DNMBP, ADRB1, NOL4L, NXPE4, CCDC27, TP53INP2, ATXN3, GPR158, PRSS27, DHRS4, ATP6V1F, DOCK3, STMN1, GUF1,
ASB12, POGLUT2, C2orf80, OR10V1, TADA3, GNGT2, MBNL2, ITGA11, CYB5A, PRICKLE1, SPATA32, FOXA3, BCL2L11, SLC51B, FYRD1, PPP1R21, PHF24, FBXL2, RBM44, AGBL4, GIPC1, HTR2A, PPEF2, TMEM63C, TMEM196,
ZDHHC11, ZBTB41, RTP1, TMC2, TCF23, CASP16P, DCAF17, AHR, ACOT4, SLC17A5, KIAA1549L, R3HDM2, EIF3C, LIPN, SRMS, JPT1, TSSK1B, ARRDC5, SLC4A11, HILPDA, OR1L6, SELE, CNGA1, ATP6V0E2, CBL,
WNT11, TPX2, MCM9, TRIM60, MDH1B, BTBD10, ZDHHC2, ZDHHC24, PRDM1, COX15, ZNF335, PCNX2, PCK1, FRRS1L, IRF2BPL, SIRT4, GIT1, CSPG5, ACAP3, CYRIB, FAT3, GMEB2, SPRY2, RAPGEF1, ABCF1,
MAB21L3, KIAA1191, ZNF382, ARHGAP1, GRK6, GNG5, SPMIP3, ZFAND1, FERD3L, SLC2A6, PRKCB, UQCC4, TRIM17, GNGT1, CES5A, SFXN3, TMEM54, DUOX1, SORL1, OR6K2, HTR7, PBK, VAMP7, CRY1, PIRT,
ALAS2, MARCHF6, SLC13A5, CTCF, LYPLAL1, NDRG4, INF2, HIVEP3, TP63, KCTD11, SPIC, KLHL31, LAPTM5, GDNF, DUSP3, SUGT1, SLC6A14, MAGEB1, FTH1, SIRPB1, OR2T6, KNTC1, AFG1L, ERCC1, APBA2,
TMEM50A, CENPB, HEXD, LTBR, SV2B, C11orf58, SCN2A, EPHB6, NUDT7, C3orf18, BMP1, HAUS7, CEP57L1, GATA6, NLRP3, LOC152586, AHRR, HOXA6, TNFRSF8, LRP4, ART1, SLC22A16, TLK1, KCNH3, SIT1,
BRAP, PRADC1, MIXL1, LY9, ZNF148, LY6E, SIM1, EOMES, SLC37A2, TUT4, MRPL48, HM13, SSUH2, PAK5, FIS1, IDO2, UBTD2, LY6G5C, NGEF, SLC22A1, CPPED1, GPATCH1, FZD10, MYBPHL, SUPT4H1,
PABPC1L, GCDH, NQO1, PPP2R2C, HELT, TICAM2, SMPX, ABCA12, IL5, GDPGP1, HMGCR, CDC42SE1, VPS8, CHAC2, SLC22A14, RIPK2, LDLRAD4, ZNF597, C5orf46, ZNF503, SMYD1, ZNHIT2, FBXO34, MADD, KCNU1,
SH3BGRL3, VSIG2, EMC7, IL31RA, CYCS, MYL4, SPRED3, NMB, AP1S1, MAGI2, OTOP1, PNPLA5, FREY1, KLF12, NHLRC3, SEC11A, MEI4, SCHIP1, MMD, BRK1, ATP6V0D1, KLK9, SCAI, MICU1, PAMR1,
TMEM132A, MYO18A, SIX6, RAD51C, ARV1, CXorf65, CHIC2, TKTL1, CAMK1, DUSP7, NFE2L1, BRMS1, TNKS2, DSG1, DRP2, C14orf119, CASP2, MAP6, VPS36, OR4K5, DPP4, DDX3X, BRINP2, NCF2, RHAG,
MAPK1, TM9SF3, IFITM5, TRA2A, CCT6B, FGFR1OP2, DPH2, PSMB10, TPI1, TOGARAM1, GTPBP2, FNDC7, LARP6, LMO4, NRN1, DNAI1, CIMIP4, TYROBP, PKN2, CPNE4, CREG2, COG3, TSPAN5, IL1B, KIFBP,
PDLIM5, ORAI1, FHIP2B, PPFIA3, ZNF471, TIPE1, TTC9B, SLC9A9, C9orf43, PIK3R1, ZNF14, IFNB1, SLC9B1, KLHDC1, FAM171A2, RBM18, CCDC17, TMEM215, DUSP22, LACTB2, HERC4, FBXO4, VAPA, MBOAT2, CADM4,
NT5C, SRD5A2, KLF10, OR2V2, NCAPG2, DACT2, NUP107, CACNB1, CRK, RAB33A, TEPSIN, COL12A1, PRRT4, REG3A, GIPC2, PPP4R2, GNAI1, RMDN3, SEMA4C, HCFC2, RAB3D, PTPRU, GSTCD, PTPN2, RAB6B,
MAN1C1, RINT1, SLITRK1, NEB, GABRA3, PTH, CDIPT, BAK1, FAM234B, HPSE2, RNF216, SEMA4F, CACNG3, ZBTB43, TPD52, WDR38

Low expression (669):
JPT2, MGP, RBPMS2, NR2E3, TAS2R60, IDH2, MYADML2, HNF4A, KCNJ16, NODAL, JUND, RPRD2, PRSS58, BIK, IGSF10, TSPAN6, MMP8, NDUFS8, PLEKHG2, PRSS42P, PHF20, TMEM117, RIPPLY2, MSX1, ORC3,
SSPOP, ADAMTS13, RPUSD4, CGNL1, RCL1, CUBN, GHR, SUOX, ITPR2, SUSD3, CEP70, PRPF40B, ASPM, BPIFB2, NAT8, TAS2R1, PPFIBP2, TAAR2, CYSLTR1, LDLR, MAVS, LAMTOR2, GABRQ, SHH, POU2F1,
SLC29A1, DIP2C, WNT2B, DTNA, CIDEB, PPP1R13B, MPLKIP, CBFB, MORC1, TYSND1, POU2AF3, CHDH, BLMH, ZNF846, P2RY14, YARS1, TGFB3, RXRB, AMER3, UBN2, FSHB, PRPF38B, LAX1, EFEMP2, SKIDA1,
CREBZF, SLC43A1, ZNF423, RASSF6, IRAG1, EPAS1, TESPA1, OMD, MDK, CCDC158, EVPL, GEMIN5, PRODH2, TUBE1, DNPEP, VRK2, EFS, PPOX, CLDN1, LGALS2, FAM216B, FAM228B, MKI67, SNCG, ADCY10,
GGACT, ZSWIM2, LFNG, TBC1D12, COL4A5, SLC25A10, AUH, CYP2C8, ASB6, OR4M1, FOXO4, ENKD1, CCDC169-SOHLH2, RPS7, BANF2, CIB3, CSTB, TNFRSF13C, LTC4S, RPP40, CDC7, ALX1, CARD19, TDO2, PDE6C,
SLC9A4, NOP53, CCDC83, PRORP, SPINK8, NRXN1, TOP2A, CACHD1, THEM4, BPIFC, F9, HIPK2, VPREB3, EFCAB9, LY75, WNT16, SPN, LGALS9B, EXD1, GPC3, LAT, OR5A1, CFAP45, CPED1, TONSL,
KCNA7, ADPGK, MAP4K4, PHGDH, POU5F1, DTX1, KXD1, PROX1, KAT2B, TNS2, QPRT, MITD1, CHCHD1, ITGB1BP1, ST8SIA4, DMC1, DSP, DNAI7, CLU, ACSM2A, LGI4, BLOC1S5, HDAC1, GSDMD, NHS,
CCND3, MPP4, PLTP, ENPP6, PIGP, NUP37, POU2AF1, AMPD2, TVP23A, CNTFR, MR1, SRCAP, DDX31, ZNF790, ATRIP, PLG, NFE2L3, TXLNG, ETS1, PROM2, ELL3, RCAN3, CSHL1, TATDN2, TMBIM4,
CERS2, SLC29A4, STK32A, CAMSAP1, GNA13, CREB3L1, AP5S1, LETMD1, ABCA13, IMPG1, MROH7, PEPD, BTD, ADGRF4, TRIM28, SUV39H2, CYP26A1, NOXRED1, SPAST, LMNTD2, CEP120, P4HB, MTMR10, ADCY7, SPRR3,
COPB2, CYTL1, HOXC9, TAF13, PTCRA, RNF224, FBLN1, SCN7A, SLC25A34, PPP1R10, AGMAT, DDX55, RELA, MLANA, NDUFV3, DRAM1, ZNF521, CASTOR1, NRBP1, CEP192, TXNIP, CDH23, TIE1, PIWIL4, TAS1R1,
HCRTR1, PLCB3, FHDC1, WNT6, CA9, CYP26B1, C4orf33, STX18, CLK1, ATP5MC1, NKG7, F3, ATP13A4, SLC2A5, HCAR1, CENPU, SLC4A2, COMMD8, SPTA1, MED12, SPRYD7, GABRA2, LYSMD3, TTLL8, ZBTB14,
SYCE2, ANLN, LAP3, OR1N2, TGFB1, CCDC89, CCNE2, PSPC1, SPAG6, ARHGEF40, PPARG, NRM, KLF7, C4orf50, BOC, MAOB, TEK, HTR4, EXOC4, ISCA2, TSC22D4, TMEM190, PKD2L1, STAT1, SCARB1,
AS3MT, ASTL, PLA2G7, FOLR2, EVA1B, KCNA10, KANK4, IVD, NXN, PLEKHA8, FZD4, RCHY1, FLNA, FGF13, EML3, FBXL13, CFAP276, NR1H3, CIAO1, DNAJB13, CFAP157, ALDH1A1, GPSM3, RC3H1, AMIGO2,
TC2N, EFEMP1, FSIP1, LMTK3, FREM1, GLTP, EPHX3, G6PC3, PABPC5, APCS, SBK3, RYK, SGCG, LYRM9, PDXK, ZNF780A, CHRNA10, CASQ1, TMEM258, EVX1, TRIM24, ZC2HC1B, BARX2, GJB6, ARMH1,
MRAP2, FBN2, FN1, WWP2, TMEM43, SMCO1, DENND2C, CATSPER3, MROH9, DAO, IFT70B, ZNF879, SERPINF2, AAMDC, COQ7, CCDC178, MAGEE2, TSHZ2, SH2D1A, RANBP10, SMC1A, OASL, P2RX5, STEAP2, LHX9,
IFT46, ATG10, SEMA3B, BTF3L4, PNCK, MKRN3, ZFHX3, PRLR, SNX22, DYNC2H1, ASB5, ADAM30, ANKK1, YWHAQ, RPN2, RTEL1, ENPP5, SYCP3, MRPL9, TRAF5, GPR108, BEX3, ENTREP1, NSL1, DNAJB7,
UBXN10, GAST, MICB, MAD2L1BP, SPATA21, HPN, SPEF1, OLFML1, CHRNA1, ALKBH3, PAGR1, AVL9, VWA1, MTRR, EMILIN3, CRISPLD2, ECI1, TMCC2, TYMP, SFT2D2, QTRT2, CNTRL, SCNN1G, ATG4B, LAMB2,
TIPRL, KRT16, XRRA1, PTGDS, NEK1, SLC27A3, GKAP1, SLC7A5, OFD1, RPL13A, F13A1, TM2D3, WDR72, SCARF1, LSG1, CCDC54, SMO, FNTA, ADAM28, NOC3L, WFIKKN1, AVP, VMO1, ERMAP, COX16,
GPR75, ALDOC, NXPE2, OR9A2, IL1R1, TTYH2, ZBTB42, SLC19A1, TAT, GRID2IP, RNF135, KBTBD11, RSAD2, ARSJ, TFCP2, CYP4A22, IFT43, SLITRK6, AAAS, DPM3, FAM227B, FAM174A, PTPMT1, CLDN2, KRT27,
KL, ADAMTS2, RSU1, CES4A, ZNF606, CARMIL3, KCTD5, SPR, COBLL1, ENGASE, TEX11, MCM3, NUAK2, ETNPPL, MCUR1, DNAH5, FMO4, CWF19L2, ECEL1, SARS2, ZBTB4, PEG10, WFDC9, MSN, COPRS,
PRKRA, RBM38, GRAMD2B, OR51T1, FOLR1, PADI6, MESP2, RING1, SLC6A9, SLC11A2, CCDC82, TMEM266, CD3G, OLIG2, SNRNP35, NTN4, SLAMF6, SOCS3, GHRH, KANK2, SPINT2, EDEM1, NPBWR1, CDH4, GRB10,
TICRR, CASP9, ARHGAP12, ITGA9, GJC3, RASGRP3, STARD10, ADPRH, PCBP4, MRGPRX4, SFPQ, IGFBP7, RGSL1, TIPARP, SIAH3, DNAJC3, CRAT, CCT8L2, C9orf85, NYNRIN, CXCL13, SNX27, UBE2D2, RIOK1, LHX1,
POLM, LY6G5B, AMDHD2, FZD8, OR51E1, PCP2, ITGA2, NEU2, DDX39A, TMC1, SCN9A, MTERF3, CCDC68, ZNF502, ITSN1, SLC24A5, APOO, GLO1, REC8, TGFB2, GPR37, IRAK3, NDN, APEH, UTS2R,
MYRFL, SLC18A1, RET, NFAM1, BCAR1, REM1, ATP1A2, ABAT, GAB1, HAAO, ARL4C, DYDC2, STAT5A, CUZD1, ACY1, TLR5, YWHAZ, SLC7A13, SDR16C5, ZSWIM1, MAEL, SERPING1, HOXD4, C2CD2, EDA2R,
TNS3, HEPACAM, PLA2G4A, PPL, CCDC146, MPI, LRRC52, UACA, SFXN4, PCNX3, MAPK3, UCP3, OR51S1, MAP3K20, ADRM1, B3GNT4, GLUL, PKHD1L1, CHD2, PRICKLE3, ZNHIT6, IZUMO3, GPHN, LMO2, POMC,
LOC100130301, RHOG, ELK4, COL8A2, CD81, NOP56, CRYGB, RPAP1, CALCB, XCL1, CNMD, HIGD1A, PEAR1, MSH5, DAB2, CLIC6, NCR1, KHSRP, STAT4, RPS15A, TTLL9, RHOD, TMEM177, POLR3GL, HEMK1,
SMPDL3B, PSAPL1, H2BC10, XPC, SLC6A12, TRPM8, DNAH11, LGR4, ATP5F1A, TBCD, TMEM63A, COL1A1, TAOK2, IQSEC1, LYRM1, TPH2, FAM169A, C10orf71, DGKQ
